# METHAQUALONE

Organism: Homo sapiens
Source: DSigDB
Evidence: PubChem bioassay activity

Targets (4):
- DRD2 (dopamine receptor D2)
- DRD3 (dopamine receptor D3)
- ESR1 (estrogen receptor 1): Potency 53.8738 uM
- TDP1 (tyrosyl-DNA phosphodiesterase 1): Potency 24.0892 uM; Potency 30.3266 uM
